Gene set: cellular response to nitrogen levels
Species: Homo sapiens
Database: Harmonizome dataset GO Biological Process Annotations 2025
Description: Any process that results in a change in state or activity of a cell (in terms of movement, secretion, enzyme production, gene expression, etc.) as a result of a stimulus reflecting the presence, absence, or concentration of inorganic nitrogen. (Gene Ontology, GO_0043562)
Link: http://amigo.geneontology.org/amigo/term/GO:0043562
Set type: biological process
Association: gene-biological process associations from curated gene annotations
Measurement: association by literature curation

Genes (11):
- ATG5 (autophagy related 5)
- ATG7 (autophagy related 7)
- BECN1 (beclin 1)
- BECN2 (beclin 2)
- GABARAP (GABA type A receptor-associated protein)
- GABARAPL1 (GABA type A receptor associated protein like 1)
- GABARAPL2 (GABA type A receptor associated protein like 2)
- MAP1LC3A (microtubule associated protein 1 light chain 3 alpha)
- MAP1LC3B (microtubule associated protein 1 light chain 3 beta)
- MAP1LC3B2 (microtubule associated protein 1 light chain 3 beta 2)
- MAP1LC3C (microtubule associated protein 1 light chain 3 gamma)
